Organism: Homo sapiens
Source: Enrichr library PheWeb 2019
Set type: genes mapped to variants associated with a trait
Resource: http://pheweb.sph.umich.edu/

Genes (11):
- POLG (DNA polymerase gamma, catalytic subunit)
- HLCS (holocarboxylase synthetase)
- MAK16 (MAK16 homolog)
- TRIML1 (tripartite motif family like 1)
- KCNMB2 (potassium calcium-activated channel subfamily M regulatory beta subunit 2)
- ZNF66 (zinc finger protein 66)
- CACTIN (cactin, spliceosome C complex subunit)
- TTI2 (TELO2 interacting protein 2)
- CCN4 (cellular communication network factor 4)
- NR5A2 (nuclear receptor subfamily 5 group A member 2)
- C5orf15 (chromosome 5 open reading frame 15)

Gene set: Other headache syndromes
